# isomerase activity (GO:0016853)

Organism: Mus musculus
Source: miEAA, GO Annotations indirect mature

microRNAs (17):
mmu-miR-19a-3p, mmu-miR-19b-3p, mmu-miR-3066-5p, mmu-miR-3072-3p, mmu-miR-329-3p, mmu-miR-340-5p, mmu-miR-3473d, mmu-miR-362-3p, mmu-miR-370-3p, mmu-miR-384-3p, mmu-miR-434-3p, mmu-miR-453, mmu-miR-466g, mmu-miR-466i-3p, mmu-miR-5046, mmu-miR-669n, mmu-miR-674-5p
